NAD+ biosynthetic process via the salvage pathway
Sus scrofa, Gene Ontology annotations

The chemical reactions and pathways resulting in the formation of nicotinamide-adenine dinucleotide (NAD+) from vitamin B3 derivatives (including nicotinic acid (NA) and nicotinamide (NAM)), beta-nicotinamide D-ribonucleotide (NMN), nicotinamide riboside (NR) or nicotinate riboside (NAR), without de novo synthesis.

Identifier: GO:0034355
Synonyms: NAD biosynthetic process via the salvage pathway; NAD salvage; NAD salvage pathway
Parent terms: is a NAD+ biosynthetic process; is a pyridine nucleotide salvage; is a purine nucleotide salvage
Aspect: biological process
Evidence codes: IBA biological aspect of ancestor; IEA electronic annotation

Genes annotated directly (5):
- NMNAT2 (nicotinamide nucleotide adenylyltransferase 2): involved in, IBA; IEA
- NMNAT1 (nicotinamide nucleotide adenylyltransferase 1): involved in, IBA; IEA
- NMNAT3 (nicotinamide nucleotide adenylyltransferase 3): involved in, IBA; IEA
- NMRK2 (nicotinamide riboside kinase 2): involved in, IEA
- SLC25A51 (solute carrier family 25 member 51): involved in, IEA
